# cellular response to epidermal growth factor stimulus

Organism: Homo sapiens
Source: Gene Ontology annotations
Aspect: biological process
Evidence codes: IBA biological aspect of ancestor; IDA direct assay; IEA electronic annotation; IMP mutant phenotype; ISS sequence or structural similarity

Any process that results in a change in state or activity of a cell (in terms of movement, secretion, enzyme production, gene expression, etc.) as a result of an epidermal growth factor stimulus.

Genes annotated directly (29):
- PTPN11 (protein tyrosine phosphatase non-receptor type 11): involved in, IMP PMID:28074573
- EGFR (epidermal growth factor receptor): involved in, ISS
- ZPR1 (ZPR1 zinc finger): involved in, IDA PMID:9852145
- KNSTRN (kinetochore localized astrin (SPAG5) binding protein): involved in, IMP PMID:26242911
- ERBB2 (erb-b2 receptor tyrosine kinase 2): involved in, IMP PMID:27134172
- STAT5B (signal transducer and activator of transcription 5B): involved in, ISS
- IQGAP1 (IQ motif containing GTPase activating protein 1): involved in, IMP PMID:17563371; IMP PMID:26242911; IEA
- DUSP22 (dual specificity phosphatase 22): involved in, IDA (has input EGF) PMID:20018849
- MED1 (mediator complex subunit 1): involved in, IDA PMID:16314496
- AKT1 (AKT serine/threonine kinase 1): involved in, IDA PMID:30514904; IEA
- CRIPTO (cripto, EGF-CFC family member): involved in, IDA PMID:17720976
- EEF1A1 (eukaryotic translation elongation factor 1 alpha 1): involved in, IDA PMID:9852145
- ZFP36L2 (ZFP36 like 2 zinc finger CCCH-type): involved in, IDA PMID:20166898; IEA
- INPP5K (inositol polyphosphate-5-phosphatase K): involved in, IDA PMID:21712384
- DUSP3 (dual specificity phosphatase 3): involved in, IMP PMID:28759036; IEA
- FOXC1 (forkhead box C1): involved in, IMP PMID:16492674
- GAREM1 (GRB2 associated regulator of MAPK1 subtype 1): involved in, IDA PMID:19509291; IBA
- DAB2IP (DAB2 interacting protein): involved in, ISS PMID:11812785
- SYAP1 (synapse associated protein 1): involved in, IMP PMID:23300339; IEA
- PDPK1 (3-phosphoinositide dependent protein kinase 1): involved in, IMP (occurs in stem cell) PMID:22454520
- ZFP36L1 (ZFP36 like 1 zinc finger CCCH-type): involved in, IDA PMID:20166898; IEA
- MARS1 (methionyl-tRNA synthetase 1): involved in, IDA PMID:10791971
- SOX9 (SRY-box transcription factor 9): involved in, IEA; ISS PMID:21512138
- ZFP36 (ZFP36 zinc finger CCCH-type): involved in, IDA PMID:20166898; IEA
- PTPN12 (protein tyrosine phosphatase non-receptor type 12): involved in, IMP PMID:27134172
- PLCG1 (phospholipase C gamma 1): involved in, IDA PMID:17229814; IMP PMID:22454520
- SNAI2 (snail family transcriptional repressor 2): involved in, IDA PMID:18716062
- VIL1 (villin 1): involved in, IDA PMID:17229814
- PDE8A (phosphodiesterase 8A): involved in, IMP PMID:23509299; IBA; IEA

Genes annotated directly: involved in, IEA (16):
- BLOC1S6 (biogenesis of lysosomal organelles complex 1 subunit 6)
- COL1A1 (collagen type I alpha 1 chain)
- ERRFI1 (ERBB receptor feedback inhibitor 1)
- BAG4 (BAG cochaperone 4)
- GSTP1 (glutathione S-transferase pi 1)
- BAIAP2 (BAR/IMD domain containing adaptor protein 2)
- PPP1R9B (protein phosphatase 1 regulatory subunit 9B)
- MCM7 (minichromosome maintenance complex component 7)
- CAD (carbamoyl-phosphate synthetase 2, aspartate transcarbamylase, and dihydroorotase)
- BECN1 (beclin 1)
- CFLAR (CASP8 and FADD like apoptosis regulator)
- DAB2 (DAB adaptor protein 2)
- FOS (Fos proto-oncogene, AP-1 transcription factor subunit)
- CFL1 (cofilin 1)
- SNX6 (sorting nexin 6)
- GIT1 (GIT ArfGAP 1)

Identifier: GO:0071364
Synonyms: cellular response to EGF stimulus
Parent terms: is a response to epidermal growth factor; is a cellular response to growth factor stimulus
